# PMC9113984-41598 2022 12178 MOESM4 ESM.xlsx-2021 11 29 GO BP Cats Up 24h-Unnamed 10

Organism: Homo sapiens
Source: Enrichr library Rummagene signatures
Set type: gene sets mined from supplementary tables of open-access papers
Resource: https://rummagene.com/

Labelled up (48):
ABCC10, ACHE, CACNA1S, CATSPER4, CCL1, CLCN1, CTNNA3, CXCL1, CXCL2, CXCL3, CXCL5, CXCL6, F11R, FXYD4, GJA10, H1-4, H2BC13, H2BC18, H2BC26, H4C1, H4C11, H4C12, H4C13, H4C14, H4C15,
H4C16, H4C2, H4C3, H4C4, H4C5, H4C6, H4C8, H4C9, KCNC3, KCNG1, KCNMB3, KCNN4, NOX1, PANX2, PARVB, SELP, SLC15A1, SLC23A3, SLC9A5, SORBS3, SPON1, TFF2, VWF

Study: PMC9113984
